UBE2E3 (Homo sapiens): relations recorded in MSigDB transcription factor motif sets

UBE2E3 has its expression controlled by BACH1; BACH2; ELK1; ETS2; JUN; LEF1; NFE2L1.